Phenotype: Bladder carcinoma
Species: Homo sapiens
Database: Human Phenotype Ontology gene annotations
Description: The presence of a carcinoma of the urinary bladder.
Identifier: HP:0002862
Parent terms: is a Bladder neoplasm
Child terms with annotated genes: Transitional cell carcinoma of the bladder (31)

Genes with this phenotype in their diseases (3):
- ATP7A (ATPase copper transporting alpha): occipital horn syndrome (OMIM:304150)
- HRAS (HRas proto-oncogene, GTPase): Costello syndrome (OMIM:218040)
- RNF43 (ring finger protein 43): Serrated polyposis syndrome (ORPHA:157798, very rare)

Further genes annotated to more specific terms (30):
AKT1, APC, AURKA, AXIN2, BAX, BRAF, BUB1, BUB1B, CCND1, CTNNB1, DCC, DLC1, EP300, FGFR3, FLCN, KRAS, MCC, MLH3, NRAS, PDGFRL, PIK3CA, PLA2G2A, PTEN, PTPN12, PTPRJ,
RAD54B, RB1, SRC, TLR2, TP53
